Gene set: presumptive rhombomere 2
Species: Danio rerio
Database: FishEnrichr library Phenotype GeneRIF Predicted zscore
Set type: genes predicted for the term from their co-expression with genes already linked to it

Genes (102):
ackr3b, ajuba, alcamb, arf1, bms1, boc, cdh2, cdkn1ca, cdon, cdx4, cemip2, cers2b, col18a1a, cxcl12b, dkk1b, dla, dld, dlx3b, dlx5a, dpy30, dusp6, e2f7, efnb2b, epha4a, ephb4b,
ewsr1a, fezf2, fgf3, fgf4, fgfr1a, foxc1a, foxc1b, frem1b, fzd2, fzd7a, gar1, gata5, gata6, gbx2, gli2a, gli2b, gpc4, greb1, gsc, her8a, hes3, hoxb1a, hoxd4a, hspb1, igf2bp1,
ism1, jam3b, krt8, lamb1a, lfng, lft1, lft2, mdka, meis3, meox1, metap2b, msgn1, myf5, naca, net1, neurog1, nkx2.7, nog1, nog2, notch3, nr2e1, nrarpa, olig4, pard6gb, pcdh18b,
pes1, pitx3, plod1a, qkia, rax, ripply1, rpl36, rps19, s1pr1, sae1, sec31a, selenoh, serpinh1b, sfrp5, smad1, smo, sox2, sox21a, sox32, sp9, ssrp1a, sulf1, vangl2, wls, wnt5b,
yap1, ybx1
